Organism: Mus musculus
Source: miEAA, GO Annotations indirect mature

microRNAs (87):
mmu-let-7c-5p, mmu-miR-1187, mmu-miR-1195, mmu-miR-1198-5p, mmu-miR-1199-5p, mmu-miR-122-5p, mmu-miR-124-3p, mmu-miR-125b-5p, mmu-miR-129-5p, mmu-miR-132-3p, mmu-miR-133a-3p, mmu-miR-141-3p, mmu-miR-145a-5p, mmu-miR-149-5p, mmu-miR-15a-5p, mmu-miR-16-5p, mmu-miR-17-5p, mmu-miR-181a-5p, mmu-miR-1896, mmu-miR-1904, mmu-miR-1955-3p, mmu-miR-195a-5p, mmu-miR-19b-3p, mmu-miR-1a-3p, mmu-miR-1b-5p,
mmu-miR-200a-3p, mmu-miR-203-3p, mmu-miR-204-5p, mmu-miR-210-3p, mmu-miR-216b-5p, mmu-miR-24-3p, mmu-miR-297a-5p, mmu-miR-301b-3p, mmu-miR-3064-5p, mmu-miR-3074-1-3p, mmu-miR-3085-3p, mmu-miR-3086-3p, mmu-miR-3087-3p, mmu-miR-3089-5p, mmu-miR-3098-3p, mmu-miR-3105-3p, mmu-miR-3113-5p, mmu-miR-324-3p, mmu-miR-330-5p, mmu-miR-340-5p, mmu-miR-3470b, mmu-miR-3473c, mmu-miR-34a-5p, mmu-miR-370-3p, mmu-miR-425-5p,
mmu-miR-429-3p, mmu-miR-448-3p, mmu-miR-449a-5p, mmu-miR-451a, mmu-miR-466a-5p, mmu-miR-466b-3p, mmu-miR-466c-3p, mmu-miR-466d-5p, mmu-miR-466e-5p, mmu-miR-466f-3p, mmu-miR-466h-5p, mmu-miR-466i-5p, mmu-miR-466j, mmu-miR-466k, mmu-miR-466l-5p, mmu-miR-466m-3p, mmu-miR-466m-5p, mmu-miR-466n-5p, mmu-miR-466o-3p, mmu-miR-466p-3p, mmu-miR-466p-5p, mmu-miR-497a-5p, mmu-miR-503-5p, mmu-miR-5101, mmu-miR-511-3p,
mmu-miR-5135, mmu-miR-615-5p, mmu-miR-669b-5p, mmu-miR-669i, mmu-miR-669j, mmu-miR-669m-5p, mmu-miR-683, mmu-miR-709, mmu-miR-714, mmu-miR-743a-3p, mmu-miR-743b-3p, mmu-miR-9-5p

microRNA set: positive regulation of catalytic activity (GO:0043085)
